Organism: Homo sapiens
Source: Harmonizome dataset HuGE Navigator Gene-Phenotype Associations
Set type: phenotype
Association: gene-phenotype associations by automated GWAS curation
Measurement: genetic association by text-mining

Genes (190):
ACE, ACP1, AGTR1, AHR, AHRR, AHSG, AKR1C3, AKT1, ALOX15, AMH, AMHR2, APEX1, APOE, AR, ARID1A, ARNT, BDNF, BHMT, BHMT2, BIRC5, BNC2, BRAF, C10orf55, C3, C5,
CBS, CCL2, CCL21, CCL5, CCR5, CD19, CD40, CDH1, CDH5, CDKN1A, CDKN1B, CDKN2B, CDKN2B-AS1, CETP, CHDH, CHKA, CLOCK, COL18A1, COMT, CPB2, CTLA4, CYP17A1, CYP19A1, CYP1A1, CYP1A2,
CYP1B1, CYP2C19, CYP2E1, DNMT3A, DNMT3L, DRD2, EGFR, EMX2, EPHX1, ERCC2, ERCC5, ESR1, ESR2, FAS, FASLG, FCRL3, FCRLA, FGF1, FGFR2, FN1, FOXP3, FSHR, GALT, GREB1, GSTA1,
GSTM1, GSTP1, GSTT1, HLA-A, HLA-B, HLA-C, HLA-DPB1, HLA-DQA1, HLA-DQB1, HLA-DRB1, HNRNPA3P1, HOXA10, HSD17B1, HSD17B2, HSD17B3, HSD17B6, ICAM1, ID4, IFNG, IGF1, IGF1R, IGF2, IGFBP1, IGFBP3, IL10,
IL16, IL18, IL1A, IL1B, IL1R1, IL1R2, IL1RN, IL2RB, IL4, IL6, IRF5, IRS2, KCNQ2, KDR, KIR2DS5, KIR3DS1, KRAS, LHB, LIF, LOC100130539, LOC100506885, LOXL4, LTA, MDM2, MDM4,
MEGF10, MMP1, MMP12, MMP13, MMP2, MMP3, MMP7, MMP9, MPO, MTHFD1, MTHFR, MTR, MTRR, MUC2, MUC4, NAT1, NAT2, NFE2L3, NFKB1, NOS3, OGG1, PCYT1A, PDCD6, PEMT, PGR,
PIK3CA, PPARG, PTEN, PTGDR, PTGS2, PTPN22, RBM43, RND3, RNF144B, SERPINE1, SLC6A4, SOD2, STAT4, STAT6, TACR1, TCN1, TGFB1, TGFBR1, TIMP2, TLR4, TNF, TNFRSF10A, TNFRSF10B, TNFRSF11B, TNFRSF1A,
TNFRSF1B, TNFSF10, TNFSF13B, TP53, TRAF1, TRB, TYK2, USP7, VDR, VEGFA, VEZT, WNT4, XRCC1, XRCC3, XRCC4

Set: Endometriosis
